Gene list: maturation of 5.8S rRNA (GO:0000460)
Species: Caenorhabditis elegans
Database: WormEnrichr library GO Biological Process 2018
Set type: genes annotated to a Gene Ontology biological process

Genes (10):
- C16A3.6 (Protein MAK16 homolog)
- eif-6 (Eukaryotic translation initiation factor 6)
- F29A7.6 (Protein F29A7.6)
- F44G4.1 (Brix domain-containing protein F44G4.1)
- F53E10.6 (RRP15-like protein)
- H06I04.3 (Putative rRNA methyltransferase;rRNA methyltransferase)
- mtr-4 (mRNA transport homolog 4)
- W09C5.1 (Ribosome biogenesis protein NSA2 homolog)
- wdr-12 (Ribosome biogenesis protein WDR12 homolog)
- wdr-37 (WD repeat-containing protein 37)
